nucleotide-sugar metabolic process
Homo sapiens, Harmonizome dataset GO Biological Process Annotations 2015

The cellular chemical reactions and pathways involving nucleotide-sugars, any nucleotide in which the distal phosphoric residue of a nucleoside 5'-diphosphate is in glycosidic linkage with a monosaccharide or monosaccharide derivative. (Gene Ontology, GO_0009225)

Link: http://amigo.geneontology.org/amigo/term/GO:0009225
Set type: biological process

Genes (30):
B4GALNT2 GFUS GMPPB UAP1 PMM1 DPM1 EXTL2 MGAT1 UGDH CSGALNACT1 DPAGT1 UXS1 GNE GFPT1 UGGT2 PGM3 TGDS GUK1 UGGT1 MPI FUT8 PMM2 SLC35A3 GMPPA SLC35D1
UGP2 GMDS GALT GNPNAT1 GFPT2
